GO term: sulfotransferase activity
Species: Homo sapiens
Database: Gene Ontology annotations
Description: Catalysis of the transfer of a sulfate group from 3'-phosphoadenosine 5'-phosphosulfate to the hydroxyl group of an acceptor, producing the sulfated derivative and 3'-phosphoadenosine 5'-phosphate.
Identifier: GO:0008146
Synonyms: sulphotransferase activity
Parent terms: is a transferase activity, transferring sulphur-containing groups
Child terms with annotated genes: N-acetylglucosamine 6-O-sulfotransferase activity (7); alcohol sulfotransferase activity (4); aryl sulfotransferase activity (9); estrone sulfotransferase activity (1); protein-tyrosine sulfotransferase activity (2); HNK-1 sulfotransferase activity (1); amine sulfotransferase activity (1); bile-salt sulfotransferase activity (2); flavonol 3-sulfotransferase activity (3); steroid sulfotransferase activity (5); N-acetylgalactosamine 4-sulfate 6-O-sulfotransferase activity (2); galactose 3-O-sulfotransferase activity (4); proteoglycan sulfotransferase activity (28)
Aspect: molecular function
Evidence codes: IBA biological aspect of ancestor; IDA direct assay; IEA electronic annotation; IMP mutant phenotype; ISS sequence or structural similarity; NAS non-traceable author statement; TAS traceable author statement

Genes annotated directly (24):
- CHST1 (carbohydrate sulfotransferase 1): enables, IDA PMID:10330415; TAS PMID:9405439; IEA
- CHST10 (carbohydrate sulfotransferase 10): enables, IDA PMID:23269668; IDA PMID:32149355; TAS PMID:9478973; IEA; 1 more
- CHST2 (carbohydrate sulfotransferase 2): enables, TAS PMID:9722682; IEA
- CHST4 (carbohydrate sulfotransferase 4): enables, TAS PMID:10330415; IEA
- CHST5 (carbohydrate sulfotransferase 5): enables, TAS PMID:10491328; IEA
- CHST8 (carbohydrate sulfotransferase 8): enables, IDA PMID:11001942; IDA PMID:11445554; IEA; IBA
- GAL3ST1 (galactose-3-O-sulfotransferase 1): enables, TAS PMID:9030544
- HS3ST1 (heparan sulfate-glucosamine 3-sulfotransferase 1): enables, TAS PMID:9988767; IEA
- HS3ST2 (heparan sulfate-glucosamine 3-sulfotransferase 2): enables, TAS PMID:9988767; IEA
- HS3ST3A1 (heparan sulfate-glucosamine 3-sulfotransferase 3A1): enables, TAS PMID:9988767; IEA
- HS6ST1 (heparan sulfate 6-O-sulfotransferase 1): enables, TAS PMID:9535912; IEA
- SULT1A1 (sulfotransferase family 1A member 1): enables, IDA PMID:10199779; IDA PMID:19548878; TAS PMID:8661000; IEA
- SULT1A2 (sulfotransferase family 1A member 2): enables, TAS PMID:9119390; IEA
- SULT1A3 (sulfotransferase family 1A member 3): enables, IDA PMID:10199779; IMP PMID:14622112; IDA (part of xenobiotic metabolic process) PMID:20056724; IDA PMID:29524394; 1 more
- SULT1A4 (sulfotransferase family 1A member 4): enables, IDA PMID:10199779; IDA PMID:29524394; IEA
- SULT1B1 (sulfotransferase family 1B member 1): enables, IDA PMID:19548878; IDA (part of xenobiotic metabolic process) PMID:20056724; TAS PMID:9443824; IDA PMID:9463486; 1 more
- SULT1C2 (sulfotransferase family 1C member 2): enables, IDA PMID:19548878; IDA PMID:20056724; TAS PMID:9169148; IEA
- SULT1C4 (sulfotransferase family 1C member 4): enables, IDA (part of xenobiotic metabolic process) PMID:20056724; IDA PMID:26948952; IDA PMID:28222028; NAS PMID:9852044; 1 more
- SULT1E1 (sulfotransferase family 1E member 1): enables, IDA PMID:19548878; IEA
- SULT2A1 (sulfotransferase family 2A member 1): enables, IDA PMID:19548878; IDA PMID:20056724; IEA; IBA
- SULT4A1 (sulfotransferase family 4A member 1): enables, NAS PMID:10698717; IEA; IBA
- UST (uronyl 2-sulfotransferase): enables, TAS; IEA; IBA
- WSCD1 (WSC domain sialate O sulfotransferase 1): enables, IEA; ISS
- WSCD2 (WSC domain sialate O sulfotransferase 2): enables, ISS; IEA

Genes annotated directly: enables, IEA; IBA (7):
- CHST9 (carbohydrate sulfotransferase 9)
- CHST11 (carbohydrate sulfotransferase 11)
- SULT2B1 (sulfotransferase family 2B member 1)
- CHST14 (carbohydrate sulfotransferase 14)
- CHST13 (carbohydrate sulfotransferase 13)
- CHST12 (carbohydrate sulfotransferase 12)
- SULT6B1 (sulfotransferase family 6B member 1)

Genes annotated directly: enables, IEA (17):
- NDST2 (N-deacetylase and N-sulfotransferase 2)
- HS3ST4 (heparan sulfate-glucosamine 3-sulfotransferase 4)
- CHST3 (carbohydrate sulfotransferase 3)
- HS3ST5 (heparan sulfate-glucosamine 3-sulfotransferase 5)
- NDST1 (N-deacetylase and N-sulfotransferase 1)
- NDST3 (N-deacetylase and N-sulfotransferase 3)
- CHST15 (carbohydrate sulfotransferase 15)
- SULT1C3 (sulfotransferase family 1C member 3)
- HS3ST3B1 (heparan sulfate-glucosamine 3-sulfotransferase 3B1)
- HS2ST1 (heparan sulfate 2-O-sulfotransferase 1)
- NDST4 (N-deacetylase and N-sulfotransferase 4)
- HS3ST6 (heparan sulfate-glucosamine 3-sulfotransferase 6)
- HS6ST2 (heparan sulfate 6-O-sulfotransferase 2)
- CHST6 (carbohydrate sulfotransferase 6)
- DSEL (dermatan sulfate epimerase like)
- HS6ST3 (heparan sulfate 6-O-sulfotransferase 3)
- CHST7 (carbohydrate sulfotransferase 7)

Further genes annotated to more specific terms (5):
GAL3ST4, TPST2, GAL3ST3, TPST1, GAL3ST2
